# microtubule cytoskeleton (GO:0015630)

Organism: Caenorhabditis elegans
Source: WormEnrichr library GO Cellular Component 2018
Set type: genes annotated to a Gene Ontology cellular component

Genes (78):
klp-6, tbg-1, sma-1, ptrn-1, hcp-1, tbb-6, bmk-1, klp-3, tba-7, elp-1, rpi-1, tpxl-1, klp-19, unc-61, car-1, M116.5, spas-1, aspm-1, ani-1, klp-12, ric-8, W07G1.1, klp-17, klp-15, osm-3,
unc-116, tba-9, tba-4, tbb-1, klp-16, spdl-1, arl-3, ben-1, Y19D2B.1, air-2, vab-8, nmy-2, maph-1.1, dyn-1, lin-5, T15B12.1, ebp-2, tbb-4, mei-1, mec-17, C06C3.3, tac-1, tbb-2, cdc-14, noca-1,
klp-11, klp-13, klp-20, zen-4, tba-6, klp-4, ebp-3, ebp-1, tba-8, unc-59, mec-7, mec-12, tba-5, spd-1, dyrb-1, ooc-5, lis-1, dhc-1, zyg-8, tppp-1, dnc-1, sep-1, klp-7, unc-104, tba-1,
tba-2, klp-18, C18B2.5
